rRNA transcription
Rattus norvegicus, Gene Ontology annotations

The synthesis of ribosomal RNA (rRNA), any RNA that forms part of the ribosomal structure, from a DNA template.

Identifier: GO:0009303
Parent terms: is a DNA-templated transcription; is a rRNA metabolic process
Child terms with annotated genes: nucleolar large rRNA transcription by RNA polymerase I (4); 5S class rRNA transcription by RNA polymerase III (2)
Aspect: biological process
Evidence codes: IDA direct assay; IEA electronic annotation; IMP mutant phenotype; ISO sequence orthology; ISS sequence or structural similarity

Genes annotated directly (15):
- Ang (angiogenin): involved in, ISO
- Cavin1 (caveolae associated protein 1): involved in, ISS; ISO
- Cdkn2a (cyclin-dependent kinase inhibitor 2A): acts upstream of or within, ISO
- LOC257642: involved in, IDA PMID:11713263
- Mars1 (methionyl-tRNA synthetase 1): involved in, IEA; ISO
- Npm1 (nucleophosmin 1): involved in, IMP PMID:21444791
- Npm3 (nucleophosmin/nucleoplasmin, 3): acts upstream of or within, ISO
- Polr1a (RNA polymerase I subunit A): involved in, IDA PMID:9422795
- Polr1b (RNA polymerase I subunit B): acts upstream of or within, ISO | involved in, IDA PMID:9422795; IEA
- Polr1g (RNA polymerase I subunit G): acts upstream of or within, ISO | involved in, IEA
- Polr3b (RNA polymerase III subunit B): involved in, IEA
- Sirt7 (sirtuin 7): involved in, ISO
- Spin1 (spindlin 1): involved in, ISS; ISO
- Top1 (DNA topoisomerase I): involved in, IMP PMID:3033639
- Tp53 (tumor protein p53): acts upstream of or within, ISO

Further genes annotated to more specific terms (5):
Gtf3c1 Gtf3c2 Polr1e Taf1b Tcof1
